Gene list: MP_DILATED_HEART_RIGHT_ATRIUM
Species: Mus musculus
Database: MSigDB 2026.2.Mm, Mammalian Phenotype Ontology
Description: the luminal space of the right upper chamber of the heart is increased in volume or area, usually with an increase in contained fluid
Exact source: MP:0004062

Members (12):
Srsf10 Myh10 Rxra Crkl Nkx2-5 Sema3a Speg Gata4 Cap2 Jarid2 Myo18b Grk2
